Organism: Schizosaccharomyces pombe
Source: Gene Ontology annotations
Aspect: molecular function
Evidence codes: EXP inferred from experiment; IDA direct assay

Genes annotated directly (3):
- dcp1 (mRNA-decapping complex regulatory subunit Dcp1): enables, IDA (has input dcp2) PMID:16341225; IDA (has input dcp2) PMID:18280239; IDA (has input dcp2) PMID:22323607; IDA (has input dcp2) PMID:27183195; 1 more
- edc1 (protein Edc1): enables, EXP PMID:22085934; IDA (has input dcp2) PMID:27183195; IDA (has input dcp2; part of mRNA methylguanosine-cap decapping) PMID:27354705; IDA PMID:28533364
- sum2 (translation initiation inhibitor): enables, EXP PMID:22085934

GO term: mRNA phosphatase activator activity
Binds to and increases the activity of mRNA phosphatase.
Identifier: GO:0170008
Parent terms: is a phosphatase activator activity
